hsa-miR-340-5p (part 1 of 2)
Homo sapiens, DIANA-TarBase v9

Targets supported by Chimeric fragments (27):
AASDHPPT, B4GALT5, BLMH, COA6, DDX42, DDX5, FAM174A, FAM217B, FASTKD5, IRF2BP1, LAPTM4A, LRIF1, LRRC58, POLR1D, PSMD6, RNF122, RNF2, RPRD2, SAV1, TET3, TLE3, TRIAP1, WASL, WDR83OS, ZNF227,
ZNF585B, ZNF703

Targets supported by Chimeric fragments, HITS-CLIP (6):
ARIH1 DLC1 FOXC1 ZBTB7A ATP2A2 NT5C1B-RDH14

Targets supported by Chimeric fragments, HITS-CLIP, PAR-CLIP (3):
- DDI2 (DDI proteasomal shuttling factor 2)
- CD164 (CD164 molecule)
- RBM25 (RNA binding motif protein 25)

Targets supported by Chimeric fragments, HITS-CLIP, PAR-CLIP, RNA-Seq (2):
MAPK6, SHCBP1

Targets supported by Chimeric fragments, HITS-CLIP, RNA-Seq (2):
HNRNPH3, CHIC1

Targets supported by Chimeric fragments, HITS-CLIP, qCLASH (1):
- CAPN7 (calpain 7)

Targets supported by Chimeric fragments, Luciferase Reporter Assay, PAR-CLIP (1):
PTBP1

Targets supported by Chimeric fragments, PAR-CLIP (7):
- NUFIP2 (nuclear FMR1 interacting protein 2)
- TNFRSF10B (TNF receptor superfamily member 10b)
- SRSF6 (serine and arginine rich splicing factor 6)
- LCLAT1 (lysocardiolipin acyltransferase 1)
- WARS1 (tryptophanyl-tRNA synthetase 1)
- TGIF2 (TGFB induced factor homeobox 2)
- SOX4 (SRY-box transcription factor 4)

Targets supported by Chimeric fragments, PAR-CLIP, RNA-Seq (5):
SMC2, NEK7, TMEM245, THG1L, PIM3

Targets supported by Chimeric fragments, RNA-Seq (5):
- CCNC (cyclin C)
- IPO7 (importin 7)
- NDC1 (NDC1 transmembrane nucleoporin)
- PLEKHA3 (pleckstrin homology domain containing A3)
- TULP4 (TUB like protein 4)

Targets supported by Chimeric fragments, qCLASH (1):
MIER3

Targets supported by HITS-CLIP (348):
ABCA1, ABCC5, ACTR6, ADD1, ADGRB3, ADGRL2, ALDH5A1, ANK3, ANKIB1, ANKRD39, ANKRD52, ANTXR1, ANXA5, APLN, APLP2, APPBP2, ARF4, ARHGAP12, ARHGAP32, ARID1B, ARL4D, ARMC8, ASB7, ASCL1, ATE1,
ATF2, ATP1A1, ATP7A, ATRNL1, ATXN1, AUTS2, B3GALT9, BBS10, BDNF, BDP1, BIRC6, BLTP3B, BOD1L1, BRD1, BTBD10, BTG3, C2CD5, CADPS2, CAMTA1, CASK, CC2D1B, CCDC82, CCDC90B, CCNL1, CCPG1,
CDADC1, CDC27, CDC73, CDK19, CEP350, CGGBP1, CHD6, CHD7, CHERP, CHIC2, CLASP2, CLTC, CNKSR2, CNNM2, COBLL1, COG5, COL1A2, COPS8, CREB1, CREBRF, CRYBG3, CRYZ, CTBS, DBR1, DDHD1,
DDX6, DENND1B, DGKH, DHX35, DMD, DNAJA2, DNAJC3, DOCK9, DPY19L3, DRD1, DSTN, EDNRB, EIF1, EIF2AK4, EMC8, ENSG00000257921, ENSG00000283761, ENSG00000284057, ENSG00000288710, EPAS1, EPB41L2, ERBIN, EXOC1, F11R, F8,
FAT3, FBN1, FBXO11, FBXO21, FBXO30, FBXO46, FGF13, FOXO3, FOXO3B, FOXP1, FRRS1L, FRY, GABPB2, GCA, GLS, GOLIM4, GPATCH2L, GPATCH8, GTF2A1, GTF2I, GUCY1A2, HDHD3, HDX, HLF, HNRNPUL1,
HP1BP3, HTD2, ID1, IDH2, IFFO2, IGSF3, IKZF2, IL6ST, INTS2, IRF2BPL, IRF9, ITFG1, ITPR2, KBTBD2, KCNK1, KIAA1549, KIF2A, KIF5C, KRIT1, LATS1, LGR5, LRRC1, LRRC28, LUC7L, LUZP1,
MAN1A2, MAP1S, MAP2, MAP3K1, MECOM, MED12L, MED13L, MED14, MEGF9, MGAT4A, MIDN, MOSPD2, MTCH1, MTCH2, MTM1, MTMR2, MTPN, NACC2, NAMPT, NBEA, NCOA1, NEUROG2, NHSL2, NLGN1, NOG,
NOMO3, NOVA1, NPHP3, NPHP3-ACAD11, NR2C1, NR2C2, NT5C2, ORC3, OTUD1, PAIP2B, PALS2, PAPOLG, PCDHGA1, PCDHGA10, PCDHGA11, PCDHGA2, PCDHGA3, PCDHGA4, PCDHGA5, PCDHGA6, PCDHGA7, PCDHGA8, PCDHGA9, PCDHGB1, PCDHGB2,
PCDHGB3, PCDHGB4, PCDHGB5, PCDHGB6, PCDHGB7, PCDHGC4, PCGF2, PCGF6, PCNA, PDCD6IP, PDE10A, PDE7A, PDS5A, PFKFB3, PGAP1, PHF12, PHLDA1, PICALM, PIK3C2B, PIK3CA, PLXNB1, POLR2B, POU3F4, PPARA, PPHLN1,
PPP4R3B, PPP4R4, PREX2, PRKAG1, PRKCE, PRPF39, PTP4A1, PTPN13, PTPRZ1, PWWP2A, RAB11B, RAB18, RAB3GAP2, RAB7A, RABEP1, RAC1, RALGPS2, RASA1, RBM24, RBMS1, RC3H1, RCHY1, RDH14, REV1, REXO2,
RHOC, RNF166, RPP14, RPS3, RPS6KB1, RUNDC3B, RUNX1T1, RYR2, SAR1B, SARS1, SBNO1, SCOC, SCYL1, SDAD1, SDC3, SEC24D, SESN3, SETD1A, SEZ6L, SF3B2, SGSM2, SH3BGRL2, SH3GL3, SLC1A1, SLC38A6,
SLC41A1, SLC6A1, SLC6A14, SLF2, SLIT1, SLITRK4, SMAD3, SMAD7, SP4, SPAG9, SPAST, SRGAP1, SRSF11, SSBP2, STAU1, STEAP3, STOX1, STRBP, STYX, SYPL1, SYT1, TANC2, TBL1XR1, TCAIM, TEAD3,
TENM3, TENT4A, TENT4B, TET2, THBD, TIMP2, TIPARP, TMEM108, TMEM131, TMEM184B, TMEM65, TNRC6C, TOP2B, TP63, TRAPPC8, TRERF1, TRIM24, TRIM33, TRIOBP, TRMT10B, TRPM7, TSFM, TTC28, TUFT1, TUG1,
UBQLN1, UBR3, UFL1, USP33, USP7, VIRMA, VPS26A, WASHC4, WDFY3, WSB1, ZBTB37, ZBTB44, ZCCHC14, ZCCHC4, ZFAND5, ZFYVE26, ZMYM4, ZNF148, ZNF26, ZNF512, ZNF609, ZNF704, ZNF721

Targets supported by HITS-CLIP, PAR-CLIP (124):
ACAP2, ACIN1, ADAM10, AGO2, ALG8, ANXA11, ARF1, ARFGEF1, ARHGAP5, ARL4A, ASF1A, ATF7IP, ATP11A, ATRX, BBX, BCOR, BLTP1, CAMSAP2, CCDC47, CCNT2, CDH1, CELF1, CEMIP2, CILK1, CLCN3,
CSDE1, CSNK2A1, CSTF1, CTNNB1, CYLD, DHX15, DSP, E2F3, EFCAB14, EIF4E2, EIF4G2, ERN1, FAM13B, FAM50B, FAR1, FBXO33, FNIP1, FZD7, GAB1, GATAD2B, GSK3B, HERPUD1, HIF1A, HNRNPK, HSPA4L,
HSPA8, IGBP1, JAK1, JKAMP, KIF5B, KLF3, KLHL24, LOC128125822, LRIG2, LTN1, MAML1, MAP1B, MAP3K2, MATCAP2, MED13, MED17, MSANTD7, MYO9A, N4BP2, NFAT5, NFATC3, NKRF, NPEPPS, NR1D2, OCRL,
ORMDL1, PAFAH1B1, PCBP1, PCBP2, PCDHGA12, PCGF3, PDZD8, PHC3, PIP4K2C, PLAGL2, PPP1CB, PPP3CA, PPP6R3, PSEN1, PURB, RANBP2, RBBP6, RBM12B, RC3H2, REV3L, RPF2, RTF1, SEC24A, SIAH2, SLC39A6,
SLC5A3, SMARCA5, SNX3, SON, SP1, SPRED1, SRSF5, SYNCRIP, SYNJ1, TAF15, TIMM23, TM9SF2, U2SURP, UBE3A, UQCRB, XIAP, ZBTB10, ZBTB21, ZFP36L2, ZIC5, ZNF207, ZNF445, ZNF503, ZNF664

Targets supported by HITS-CLIP, PAR-CLIP, RNA-Seq (50):
ANKRD28, ANP32B, ATP2B4, B4GALT6, BZW1, CALM1, CNOT6, ERH, ETNK1, FEM1C, FRMD6, G2E3, GIT2, GXYLT1, H1-0, HDLBP, HSP90AA1, ITPRID2, KLHL15, KPNA4, LIMS1, LIN7C, MTMR4, MZT1, NFE2L2,
NUCKS1, NUP188, OGT, PANK3, PERP, PHTF2, PSMB2, RBM12, SECISBP2L, SGMS2, SLC30A6, SLC30A7, SLC71A1, SMURF2, SPPL2A, TNPO1, TRIM23, UBE2K, UBE2Z, UGDH, UHMK1, WEE1, YWHAH, ZFP91, ZNF24

Targets supported by HITS-CLIP, RNA-Seq (93):
SREK1IP1, HERC4, TMEM170A, INIP, GK5, IPMK, NCAPG, MYBL1, SPCS1, NUP155, DTL, TMED5, TSPAN5, IPO11, MAMDC2, RFFL, LPAR1, MAP1A, E2F7, DIAPH1, KLHL2, FJX1, MYL12A, SLC20A1, SNX6,
GINM1, MFHAS1, NCAPG2, SEC23A, SPCS3, ATP8B1, DYNLL2, GOLM2, DSCC1, DRP2, NAA30, NPTN, PPTC7, SOX11, DPP9, NPTX1, ROCK1, YWHAE, NAAA, TMEM38B, TSLIG3B, MYO10, PCDHGC3, TUBGCP3, WWC2,
ECT2, TMEM33, CTNNAL1, FUT8, MLEC, RGMB, FMN1, TFAP4, SLC12A2, JAZF1, CEP57L1, ITGA6, GABBR2, ESYT2, CENPI, UBE2D1, CSNK1A1, NRAS, LRP12, HERPUD2, ARF6, TRIM2, RAB21, ABHD14B, PCDHGC5,
SRPK1, NCAPD3, NIPA1, TSR1, LONRF1, RNFT2, NEK6, ATF1, USP14, PKN2, CEP170, FNDC3A, FDX1, FST, ILF3, HIVEP2, SUZ12, BRCA1

Targets supported by HITS-CLIP, RNA-Seq, qCLASH (1):
ROCK2

Targets supported by Luciferase Reporter Assay, RNA-Seq (1):
- HNRNPA2B1 (heterogeneous nuclear ribonucleoprotein A2/B1)

Targets supported by PAR-CLIP (849):
ZNF567 FNDC3B NUDT21 RHOA FBXO28 ACOT9 BACH1 AK2 ST3GAL1 GATM HDAC3 ALG11 FRYL STT3A RIMKLB ARPC3 DNAJA1 ZXDB SPTLC2 RNH1 CALU POU2F1 IGF2R PTPN3 RNF126
SEPTIN3 ATP6V1C1 FERMT2 BCL2L13 CLASP1 LYST GCAT CASP7 ZMAT2 SOCS3 CDH3 ZFYVE1 DMTN NLRP2 DSE ABT1 TNPO2 CPT1A LARP4B MSL1 GNA12 RELL1 HNRNPDL SMARCAL1 CFLAR
SNRK DDX3Y SHTN1 PLSCR4 TASP1 IGF1R PTPRJ PDCD4 TXNDC5 SPRED2 RTL6 PRDX2 PRDM2 FNBP4 HNRNPU COPRS PPP2R5A RABGGTB DCAF7 PARD6B SSBP1 P3H3 TMEM179B DIAPH2 DNAJB2
CHML ELL CLDND1 PPIG ZBTB41 NMT1 NHLH2 STK11 TMOD2 IRF2BP2 TSEN34 PDIA3 CDC123 DCTN1 RAB5B RARA SIK1 GFPT1 AREL1 LRRC40 DPH3 PTPN14 HECTD1 MOB4 ZBTB34
ZBTB6 STK38 RNF11 RBSN ISG20L2 FOXJ2 RO60 NPC1 RAB11A WIPF2 RYBP CYTH3 ZBTB1 MTSS2 URGCP H6PD NPNT FOXO1 DCAF8 SERTAD2 ABL1 RBIS RNF169 NRARP ZDHHC6
CAAP1 KMT2D CSF2RB LIMK2 PLXND1 CNIH4 ITGA8 ENSG00000198211 CYTH1 PSME4 CNOT12 NEK9 RPRD1B CEP57 PXYLP1 RFX3 ADAM9 CAPN15 EXPH5 RNF7 RNF44 TIMM8A TRIB1 TTC39B CAPRIN2
TNFRSF21 PREPL PARG HOXA10 ZFY THBS1 APH1A OSBPL9 PPP1R8 MYLK TRAPPC4 MORF4L2 AP4E1 EXOC8 MLLT10 DRAM2 MEX3C RAB5C CCDC91 RBM19 SAYSD1 ARL8A BTG2 MAK16 HECA
LRRC57 SDE2 TGFBR1 R3HDM4 AKT1S1 TWNK STK3 ITCH PHF1 ISY1 HDAC2 MAFG HERC5 CDH2 PLEKHA7 VCPIP1 TMEM50A TOGARAM1 TUFM COX10 MARCHF7 CHD9 CCSAP DDX3X ITPR1
SLIRP CAMSAP1 CCNI CHMP2B TPM4 HMGCR TUB PALM MEF2A DOCK4 TNRC6A PPIL2 ZDBF2 BCLAF1 NF1 CRY2 LIMCH1 PDE12 MT1X ASAH1 LRRC61 SLC36A1 ZFHX3 DERL2 PURA
MED12 RPAP2 KLHL11 SF1 SREBF2 RNPS1 ZFHX4 CNOT1 MPRIP RSF1 FER CLDN7 DBT KITLG ZNF525 WDR3 ZBTB35 C3orf70 CNOT2 CTTN SLC46A1 KCTD20 SLC35E1 KIAA1191 ZNF282
CALM3 CDK2AP2 RBM23 ZNF451 ADCY6 SPTSSB FAM168B ROBO1 SLC4A3 RAD51C PHACTR4 ZNF281 DESI1 VANGL1 POLR1C KDM6B PLPP3 SRPRB TBC1D10B LARS1 ZNF618 DUSP7 TOP1 NCOA6 FRS2
PFDN4 GRHL2 PSME3 PDE8A GOLGA8A ECHDC1 SRSF10 STK35 ESD FUCA2 SEC16A ERF TBKBP1 DBNDD2 CCNG2 SACS ARHGEF12 RCOR1 MAPK8 PIGT ATL3 AK3 JADE1 RASSF8 ARID1A
RB1CC1 C11orf68 JMJD1C ACBD3 FAM53B ARL5B RPL14 TEF RSRC2 CTDSPL ARL2BP PEX13 FBXL3 SLC6A9 SRI RNF38 GCN1 MKLN1 KHDC4 UTP11 NOL8 KLK8 TEX2 ANO6 RNF24
TRIP10 PHF13 WDR77 ZNF592 TP53INP1 WDR33 SF3B4 SMC3 RBM26 SLC16A14 DCP2 WLS ZNF12 FAM241A LRP6 NUDCD3 CPNE3 BCL2L11 MAP2K7 PAN3 ACTN1 KIDINS220 SLC4A7 ZNF513 MFSD8
WAC RBM5 SZRD1 MARCHF6 CD200R1 ALPK3 TBX3 TEP1 EPB41L4B FRMD4A ENSG00000263020 YWHAG PPM1D PPM1A MFN2 SHMT2 SLC6A8 XRN1 COL6A2 PSMD10 TMC7 ZC3H7B OCLN CYTH2 CLDN12
DOLK HUWE1 ACVR1C NT5DC2 CDK13 ARID4B HSPA13 FAF2 SLC38A1 PHIP G3BP1 CCT8 SMU1 ALDH18A1 MXI1 EFNB1 NSL1 MAT2B STAM2 RRAGD RAB10 DLAT TOPORS ZFP36L1 N4BP2L2
PXN ACVR2B B2M OPRD1 CHTF8 PPP6C TMEM198 MRPS30 ZNF770 MRTFB PCNX3 CREBBP HSDL1 C6orf136 RNF115 DNAJC22 ZNF268 MOB1A AGO1 CAPRIN1 TENT5A GNAL KLF7 ASXL1 SNX1
IRF6 LGR4 PPP1R15B CLK2 URB2 BCL10 SLC19A2 IKZF5 OAS2 ABHD17C TNFAIP3 RFX7 PPP2R5E HMGXB4 NFIA RAB23 IVNS1ABP ATXN10 RIN2 MXD1 ZNF680 FAM120A TCF20 MRPL35 ASH1L
KAT6A PHF8 PLAA RBL2 SLX4 SBF2 POLR2K SERINC1 FNBP1L ANKRD11 RBFOX2 MAP3K7 PDPK1 MRPL16 MARF1 CCN1 TMF1 COX6A1 ZNF678 JPH1 RLIM ATXN7L1 WBP1L PARM1 DSC2
GATA2 KLHL42 TRRAP SHOC2 ZNF264 CRK GNPTAB TRIP12 PLCG2 NDUFS4 IRF2 ZBTB38 DAP3 TMCC1 QKI SPTY2D1 COPS4 BLTP2 PSAT1 EFNB2 RAD21 FYCO1 MT-CO1 CHSY1 CAPZA2
BMI1 AQR SPIRE2 MIDEAS RMND5A TUBD1 ADPGK SMAD4 UBE2Q2 MAP3K5 IRS2 PLEK2 SRCAP HNRNPA0 ODF2 ENSG00000286268 UNG RCE1 RBCK1 ADGRL1 PLEKHF2 CCDC43 BACH2 ACVR2A AMOTL2
IFT80 SENP6 CDC5L TRIM54 FMR1 RBAK ID4 CERCAM KBTBD6 SLC6A6 ZNF385C TRIM38 ZNF778 HSPH1 DR1 NRDE2 SYNGR2 MTUS1 CIAO1 EEA1 MAL2 TRAPPC11 NFXL1 RIMOC1 RPS6KA4
FZD1 P4HA2 SLC25A17 LCOR CNKSR3 PGRMC2 NCOA4 AMD1 PNISR PHF3 ARID5B RAB8B ZBTB11 EIF2AK1 EIF3M NCOA2 MYD88 TMEM168 APOL6 LEPROT SIX4 PRRC2C GAN SPINT2 DIDO1
TRMT1L AHCTF1 DNAJB14 YOD1 KRTCAP2 FOXJ3 ENSG00000272822 CALD1 TRIM36 TOR1A RPP30 ATP1A3 OSBPL8 RPL8 LYRM9 GDI1 PUM2 EIF2B2 EIF3I PLBD2 SLC35E2B SSH2 DMWD ESCO1 RND1
PROSER1 UBE2O SLC25A36 SLC35F5 MYO1B CNOT4 MIEF1 ATP6V0B HOXA9 FOXK1 CMIP DLG4 EPHX1 MALT1 HSPE1 DUSP1 ZNF155 TCERG1 GUCY1B1 NR3C1 KLHL27 USP24 SOS1 ZNF146 SRGAP3
ID2 BRWD1 UBN2 SMUG1 NCOR1 CARM1 DCTN4 FBXO3 CCR5 NGRN SUGT1 PRAME TXLNG BAG6 CRTAP CRABP2 VPS35 PATL1 DYRK2 SMAD2 REST NUP50 PPL PYCR1 KLHL18
VGLL4 CDYL SMAD5 FAM177A1 SLC35D1 CCDC68 PTGFRN ZNF805 PRKAR2B GALNT3 CDK6 DCTN5 CDCA7L MAP3K20 RBM39 PNRC2 NOPCHAP1 LSM11 CMBL ZBTB4 RBPJ TBC1D14 FEM1B ARK2N CRKL
CUX1 POLR2J SLC32A1 ELF3 FRAT2 SHLD3 TGM2 KLHL28 RBM27 TOB1 MAPK1 DYNC1H1 STAG2 NLK TAF1D SKIL SRSF8 NDFIP1 MCL1 ASNSD1 USF3 MMP16 LMAN1 NACA WDR43
AGO3 PMEPA1 HIPK2 IFIT5 PLCL2 ALDH7A1 TMEM165 CLMN MORF4L1 KDELR1 LNPEP LRRC8B MAST3 CDC42EP3 MORC4 SLC26A2 ZBTB8A THRAP3 RASSF3 GABPB1 DCAF12 DCAF1 SLC16A9 GRK2 SOD2
MYSM1 MECP2 SEC24C SERTAD3 CDC23 KMT2E GID8 KLF10 PPP3CB FECH MPZL2 PDP1 PREP TRIM26 CCDC85C MRPL30 BTBD7 ACLY PRR14L CDK2AP1 NBPF10 VPS45 NIPBL CACNB2 MDM2
DRAM1 KLHL21 ZBTB25 SLC38A2 ZNF875 NUAK1 CXADR AGBL3 DCPH1 PHLDB2 RNF111 CUL3 GNA13 MMGT1 ERGIC2 SCYL2 ZNF217 EIF5B CBFB DICER1 TOMM70 SLC2A3 TAF5L RGL1 SAR1A
TMEM267 UBR5 PRR12 DHX9 PER1 SATB2 DCAKD WBP11 GDAP1 CERS5 ZNF292 EEF1A1 AKNA LINC02693 SLC30A4 TRAM1 STT3B ZSWIM8 SPP1 ZDHHC4 DDX19A RARS2 ANKLE2 CORO7-PAM16 LRPPRC
BAZ2A NDEL1 ENOPH1 TMEM181 PRKACB PTAR1 TELO2 FBLN5 CNOT11 KATNA1 HNRNPL ZNF561 BMP2K TGFBR2 WDR75 SLC37A3 SELENOF RNF187 FOS PLXNB2 VPS26B TMOD3 CPSF7 VCL CPSF2
RPLP1 IQSEC1 SLC25A5 MACIR TMEM167B MAP3K13 CSF3 EPRS1 TMEM59 UBAP1 GPR15 RNF141 GTF3C4 CHAMP1 SLC39A9 RALGAPA1 IFT38 ZNF484 USF2 PTCH1 PIK3C3 MLX TEX10 MAP4K4

Targets supported by PAR-CLIP, RNA-Seq (250):
AARS1, ABL2, ADIPOR2, AGPAT5, AKAP12, ALAS1, ALDH1A3, ALG10B, ANGEL2, ANKRD40, ANP32E, API5, ARHGAP29, ARL4C, ARL5A, ATAD1, ATAD2, ATP13A3, ATP1B1, ATP9A, B3GNT5, BMAL2, BORA, BRCA2, BUB3,
C2orf69, C5orf24, CAPNS1, CCND1, CDK17, CDV3, CENPL, CHCHD4, CHEK1, CHMP7, CHPT1, CHST15, CLIC4, CMTM6, CNEP1R1, CPEB2, CPNE7, CTDSPL2, DCBLD2, DCUN1D1, DDX17, DEGS1, DEK, DENND5B, DEPDC1B,
DESI2, DGKE, DHCR7, DIPK2A, DPY19L1, DTWD2, DUSP12, DUSP18, EAF1, EDEM3, EFHD2, EIF2B3, EIF3J, EIF5, ELK4, EMP1, EMP2, ENO1, ENTREP3, EREG, ERI1, ERLIN1, FAM8A1, FANCI, FGF2,
FHIP2A, FHL2, FICD, FIGN, GART, GGH, GOLT1B, GPRC5A, GSPT1, H2BC10, H3-3B, H3C10, HACD3, HAPSTR1, HELLS, HIPK1, HLTF, HMGA2, HMGB3, HNRNPH1, HRH1, HSD17B12, HSPA1A, HSPA5, ICMT,
IER3, IL12A, IPO5, IRGQ, KICS2, KIF18B, KIF23, KIF3A, KIFBP, KPNB1, LDLR, LIPA, LLPH, LPCAT1, LPP, LRRC59, LRRC8C, LSG1, LTAP1, LXN, MAD2L2, MAP3K14, MARCKSL1, MARVELD2, MAT2A,
MBTPS2, MCM2, MCMBP, MCOLN2, MDN1, MEAK7, MED28, MET, METTL4, MID1, MMD, MRNIP, MRPL10, MTHFD1, MTHFS, MTR, NDFIP2, NFIB, NOTCH2, NUCLEOLIN, NUP107, NUP205, NUP58, NUP85, NUP88,
ODC1, OGFOD1, OSTM1, PBRM1, PCNX4, PDCD11, PDE4B, PDE4D, PDIA4, PFAS, PGAM5, PGM3, PHLDA2, PLEKHA1, PMAIP1, PODXL, POFUT4, POLR1B, POLR1F, POLR2F, PPP3R1, PPRC1, PRIM2, PRKDC, PRPS1,
PRPSAP2, PTGR2, QSER1, RBL1, RBM10, RBM7, RFC3, RFC5, RNASE4, RPA2, RRM1, RTTN, SACK1D, SACK1G, SCARB2, SCD, SCML2, SCRN1, SDC4, SEH1L, SELENOI, SELENOK, SERINC3, SERP1, SFXN1,
SGK3, SH2D4A, SH3KBP1, SIKE1, SLC11A2, SLC71A2, SLC7A11, SMAP2, SMIM15, SNRPA1, SOCS6, SREBF1, SRSF2, SSH1, SSR3, STC2, STRAP, SUN1, SVIP, TAF13, TFPI2, TFRC, TIMM50, TMED7-TICAM2, TMEM62,
TMEM64, TMPO, TMX1, TMX3, TNIP2, TOR1B, TPI1, TPX2, TROAP, TSPAN3, TTYH2, TUBA1B, TUBB, U2AF2, UBE2E3, UBR7, USP53, VMA21, WWP2, YAP1, YTHDF3, YWHAB, ZC3H12C, ZC3HAV1L, ZDHHC18

Targets supported by PAR-CLIP, RNA-Seq, qCLASH (3):
- SNX5 (sorting nexin 5)
- VHL (von Hippel-Lindau tumor suppressor)
- ZBED6 (zinc finger BED-type containing 6)

Targets supported by PAR-CLIP, qCLASH (1):
- MT-ND4 (mitochondrially encoded NADH dehydrogenase 4)

Targets supported by RNA-Seq (2143):
ABCB10, ABCC3, ABCD1, ABCE1, ABCF2-H2BK1, ABCG1, ABHD11, ABHD3, ABHD5, ABI2, ABI3, ABRACL, ACADSB, ACAT2, ACBD5, ACBD7, ACD, ACER3, ACO1, ACOT11, ACOT7, ACP2, ACP3, ACSL3, ACSL4,
ACSS1, ACTRT3, ACY1, ACYP1, ADAM15, ADAM33, ADAMTS4, ADAMTS6, ADAMTSL1, ADAMTSL4, ADAMTSL5, ADARB1, ADCK1, ADCY7, ADGRE5, ADGRG1, ADGRG6, ADH1B, ADISSP, ADK, ADORA2B, ADPRHL1, ADPRS, ADRB2, AFAP1L1,
AFDN, AFG2A, AGMAT, AGTPBP1, AHNAK2, AIFM2, AJUBA, AK4, AK5, AK6, AKR1A1, AKR1B1, AKR1B10, AKR1C1, AKR1C2, ALDH16A1, ALDOA, ALG10, ALKBH3, ALPK2, ALS2, ALYREF, AMACR, AMMECR1, AMPD3,
AMY2B, ANAPC1, ANAPC7, ANKFY1, ANKRD13A, ANKRD18B, ANKRD34A, ANKRD35, ANKRD36, ANKRD36C, ANLN, ANO8, ANP32A, ANXA1, ANXA2, ANXA3, ANXA7, AOX1, AP1AR, AP1G1, AP1S2, APBA1, APEH, APH1B, APOBEC3B
